Gene set: positive regulation of synapse assembly
Species: Homo sapiens
Database: Harmonizome dataset GO Biological Process Annotations 2025
Description: Any process that activates, maintains or increases the frequency, rate or extent of synapse assembly, the aggregation, arrangement and bonding together of a set of components to form a synapse. (Gene Ontology, GO_0051965)
Link: http://amigo.geneontology.org/amigo/term/GO:0051965
Set type: biological process
Association: gene-biological process associations from curated gene annotations
Measurement: association by literature curation

Genes (36):
AGRN, AMIGO1, AMIGO2, AMIGO3, ARMCX5-GPRASP2, BDNF, CLSTN1, CLSTN2, CLSTN3, CUX2, DLG5, EPHB1, EPHB2, EPHB3, GHRL, GRID2, IL1RAP, IL1RAPL1, LRRC4B, NLGN1, NLGN2, NLGN3, NRXN1, PTPRD, SEMA4A,
SEMA4D, SLITRK1, SLITRK2, SLITRK3, SLITRK4, SLITRK5, SLITRK6, SRPX2, SYNDIG1, VSTM5, WNT7A
